inositol-polyphosphate 5-phosphatase activity
Macaca mulatta, Gene Ontology annotations

Catalysis of the reactions: D-myo-inositol 1,4,5-trisphosphate + H2O = myo-inositol 1,4-bisphosphate + phosphate, and 1D-myo-inositol 1,3,4,5-tetrakisphosphate + H2O = 1D-myo-inositol 1,3,4-trisphosphate + phosphate.

Identifier: GO:0004445
Parent terms: is a inositol trisphosphate phosphatase activity
Child terms with annotated genes: inositol-1,4,5-trisphosphate 5-phosphatase activity (6); inositol-1,3,4,5-tetrakisphosphate 5-phosphatase activity (3)
Aspect: molecular function
Evidence codes: IBA biological aspect of ancestor; IEA electronic annotation

Genes annotated directly (2):
- INPP5A (inositol polyphosphate-5-phosphatase A): enables, IEA; IBA
- INPPL1 (inositol polyphosphate phosphatase like 1): enables, IBA

Genes annotated directly: enables, IEA (6):
- INPP5B (inositol polyphosphate-5-phosphatase B)
- INPP5D (inositol polyphosphate-5-phosphatase D)
- INPP5E (inositol polyphosphate-5-phosphatase E)
- INPP5J (inositol polyphosphate-5-phosphatase J)
- INPP5K (inositol polyphosphate-5-phosphatase K)
- OCRL (OCRL inositol polyphosphate-5-phosphatase)

Further genes annotated to more specific terms (2):
- SYNJ1 (synaptojanin 1)
- SYNJ2 (synaptojanin 2)
